abnormal olfactory system morphology
Mus musculus, Mouse Genome Informatics, Mammalian Phenotype annotations of single-gene genotypes

any structural anomaly of the organs involved in smell

Identifier: MP:0005499
Parent terms: is a taste/olfaction phenotype
Child terms with annotated genes: abnormal nasal placode morphology (14); abnormal olfactory epithelium morphology (48); abnormal olfactory gland morphology (1)

Genes whose perturbation gives this phenotype (3):
- Npc1 (NPC intracellular cholesterol transporter 1): Npc1<m1N>/Npc1<m1N> PMID:24391715
- Six1 (sine oculis-related homeobox 1): Six1<tm1Mair>/Six1<tm1Mair> PMID:12834866
- Htt (huntingtin): Htt<tm1Mfc>/Htt<tm1Mfc> PMID:12926013

Further genes annotated to more specific terms (54):
H2bc21 Hhex E2f4 Pou2af2 Itgb4 Cckar Trp63 Ptch1 Carns1 Aqp3 Otx2 Or2b4 Casp3 Fezf1 Mkks Cnga2 Cetn2 Gfy Nxnl2 Pax6 Ebf2 Bbs2 Dkk1 Rdh10 Bbs1
Foxg1 Marveld2 Npy2r Bbs4 Wt Wdr11 Chd7 Csk Cep290 Gdf11 Lgals1 Casp9 B3gnt2 Insm1 Six3 Hes1 Gli3 Ttc8 Zeb1 Chl1 Atf5 Gsc Ascl1 Hesx1 Gsx2
Npy1r Dlx5 Fst Zfp423
